Organism: Nakaseomyces glabratus CBS 138
Source: Gene Ontology annotations
Aspect: biological process
Evidence codes: IEA electronic annotation

Genes annotated directly (1):
- CAGL0J03586g: acts upstream of or within, IEA

Further genes annotated to more specific terms (8):
CAGL0F08327g, CAGL0H01243g, CAGL0I00880g, CAGL0I05544g, CAGL0J01980g, CAGL0J09526g, CAGL0L04290g, CAGL0L10692g

GO term: interstrand cross-link repair
Removal of a DNA interstrand crosslink (a covalent attachment of DNA bases on opposite strands of the DNA) and restoration of the DNA. DNA interstrand crosslinks occur when both strands of duplex DNA are covalently tethered together (e.g. by an exogenous or endogenous agent), thus preventing the strand unwinding necessary for essential DNA functions such as transcription and replication.
Identifier: GO:0036297
Synonyms: ICL repair
Parent terms: is a DNA repair
Child terms with annotated genes: recombinational interstrand cross-link repair (2); non-recombinational interstrand cross-link repair (1); nucleotide-excision repair involved in interstrand cross-link repair (5)
